# Pax8 (paired box 8)

Organism: Mus musculus
Source: TransmiR v3, ChIP-seq

Level 1: binding at a predicted promoter (43):
mmu-mir-6409 mmu-mir-3091 mmu-mir-219b mmu-mir-3971 mmu-mir-3066 mmu-mir-713 mmu-mir-6236 mmu-mir-6386 mmu-mir-6973b mmu-mir-195b mmu-mir-6959 mmu-mir-8100 mmu-mir-1970c mmu-mir-664 mmu-mir-5621 mmu-mir-26b mmu-mir-12188 mmu-mir-345 mmu-mir-378a mmu-mir-7242 mmu-mir-744 mmu-mir-3105 mmu-mir-6937 mmu-mir-1958 mmu-mir-101c
mmu-mir-6921 mmu-mir-8093 mmu-mir-466j mmu-mir-12198 mmu-let-7i mmu-mir-497b mmu-mir-681 mmu-mir-12201 mmu-mir-466f-4 mmu-mir-7017 mmu-mir-705 mmu-mir-6896 mmu-mir-6922 mmu-mir-125b-1 mmu-mir-706 mmu-mir-6907 mmu-mir-9768 mmu-mir-7241

Level 2: binding at a promoter supported by high-throughput data (12):
mmu-let-7a-2, mmu-mir-100, mmu-mir-1895, mmu-mir-1898, mmu-mir-30c-1, mmu-mir-30e, mmu-mir-6399, mmu-mir-6974, mmu-mir-6988, mmu-mir-7023, mmu-mir-7117, mmu-mir-7664
